Organism: Drosophila melanogaster
Source: Gene Ontology annotations
Aspect: biological process
Further genes annotated only to more specific terms: 418
Evidence codes: IBA biological aspect of ancestor; IEA electronic annotation; IMP mutant phenotype; ISS sequence or structural similarity

Genes annotated directly (6):
- Cdc42 (Cell division cycle 42): involved in, IMP PMID:11124895
- dati (datilografo): involved in, IMP PMID:25291190
- Manf (Mesencephalic astrocyte-derived neurotrophic factor): involved in, IMP PMID:19164766; IBA
- Patronin (patronin): involved in, IEA
- Rac1 (Rac1): involved in, IMP PMID:11124895
- sky (skywalker): involved in, ISS

Genes annotated directly: involved in, IBA (11):
- Ptp99A (Protein tyrosine phosphatase 99A)
- M6 (M6)
- CG4975 (uncharacterized protein)
- tau (tau)
- fry (furry)
- stai (stathmin)
- CadN2 (Cadherin-N2)
- PDZ-GEF (PDZ domain-containing guanine nucleotide exchange factor)
- Spn (Spinophilin)
- Ptp69D (Protein tyrosine phosphatase 69D)
- Neurochondrin (neurochondrin)

GO term: neuron projection development
The process whose specific outcome is the progression of a neuron projection over time, from its formation to the mature structure. A neuron projection is any process extending from a neural cell, such as axons or dendrites (collectively called neurites).
Identifier: GO:0031175
Parent terms: is a plasma membrane bounded cell projection organization; part of neuron development
Child terms with annotated genes: dendrite development (141); neuron projection regeneration (9); neuron projection morphogenesis (404); dendritic spine morphogenesis (5); axon development (321); neuron projection guidance (257); neuron projection fasciculation (22)
